Disease: MPDU1-congenital disorder of glycosylation
Species: Homo sapiens
Database: GenCC gene-disease validity submissions
Identifier: MONDO:0012211

Genes (1):
- MPDU1 (mannose-P-dolichol utilization defect 1): definitive (autosomal recessive, ClinGen) PMID:11179430 PMID:11733556; strong (autosomal recessive, Labcorp Genetics (formerly Invitae)) PMID:11733556 PMID:11733564; supportive (autosomal recessive, Orphanet) PMID:20301507; definitive (autosomal recessive, G2P) PMID:11733556 PMID:11733564; 1 more
